Organism: Gallus gallus
Source: miEAA, miRBase Seed family mature

microRNAs (1):
- gga-miR-301a-5p

microRNA set: CUGACAA
